# anatomical space

Organism: Danio rerio
Source: FishEnrichr library Anatomy GeneRIF Predicted zscore
Set type: genes predicted for the term from their co-expression with genes already linked to it

Genes (38):
actc2 alcama angptl2b aqp8a.1 cav1 cdh2 dtnba dusp6 fgf3 fn1a foxc1a foxc1b gata4 gpib hapln1a hspb7 iqgap2 itga5 kcnh6a lama5 lamb1a mdka mmp15b mvp myh10
myo1cb myo1ea notch1b nppa nppb popdc2 rnf207b rock2a tbx5a tgfb2 tgfb3 yap1 zeb1b
